Organism: Homo sapiens
Source: Alliance of Genome Resources disease annotations
Evidence codes: IEP expression pattern

Associated genes (1):
- AGER (advanced glycosylation end-product specific receptor): marker, IEP PMID:17427284

Disease: diabetic polyneuropathy
Identifier: DOID:12785
Synonyms: diabetes mellitus with polyneuropathy; polyneuropathy in diabetes
Parent terms: is a diabetic neuropathy
